Structure: proct
Species: Caenorhabditis elegans
Database: WormBase anatomy annotations
Description: Male proctodeum, union of intestine and vas deferens, contains copulatory spicules
Identifier: WBbt:0004833
Parent terms: is a proctodeal cell

Genes expressed here (1):
- lin-29 (C2H2-type domain-containing protein;Zinc finger transcription factor lin-29): WBPaper00003403
